Gene set: HP_ABNORMAL_CSF_GLYCINE_CONCENTRATION
Species: Homo sapiens
Database: MSigDB 2026.2.Hs, Human Phenotype Ontology
Description: Abnormal CSF glycine concentration. Any deviation from the normal concentration of glycine in the cerebrospinal fluid. [PMID:715764]
Exact source: HP:0500229

Members (9):
- NFU1 (NFU1 iron-sulfur cluster scaffold)
- IBA57 (iron-sulfur cluster assembly factor IBA57)
- GCSH (glycine cleavage system protein H)
- ISCA2 (iron-sulfur cluster assembly 2)
- PSAT1 (phosphoserine aminotransferase 1)
- BOLA3 (bolA family member 3)
- AMT (aminomethyltransferase)
- GLYCTK (glycerate kinase)
- GLRX5 (glutaredoxin 5)
